Gene set: AR
Species: Homo sapiens
Database: Harmonizome dataset MotifMap Predicted Transcription Factor Targets
Description: androgen receptor. The androgen receptor gene is more than 90 kb long and codes for a protein that has 3 major functional domains: the N-terminal domain, DNA-binding domain, and androgen-binding domain. The protein functions as a steroid-hormone activated transcription factor. Upon binding the hormone ligand, the receptor dissociates from accessory proteins, translocates into the nucleus, dimerizes, and then stimulates transcription of androgen responsive genes. This gene contains 2 polymorphic trinucleotide repeat segments that encode polyglutamine and polyglycine tracts in the N-terminal transactivation domain of its protein. Expansion of the polyglutamine tract causes spinal bulbar muscular atrophy (Kennedy disease). Mutations in this gene are also associated with complete androgen insensitivity (CAIS). Two alternatively spliced variants encoding distinct isoforms have been described. [provided by RefSeq, Jul 2008] (NCBI Entrez Gene Database, 367)
Set type: transcription factor
Association: target gene-transcription factor associations predicted using known transcription factor binding site motifs
Measurement: association by computational motif search

Genes (34):
SDCBP2-AS1, LOC285847, GRIA2, RAB11B-AS1, SLC9A5, GULP1, MIR4329, SFPQ, MXD4, CCDC85A, LOC100049716, TPRG1, FGGY, GRB7, TBC1D1, PRKCH, CARMIL1, PNISR, SMOX, ARGLU1, SLC30A2, SAXO5, SMC5, EHF, IL1R2,
SSRP1, MIR3660, THRA, RCN1, AFG3L1P, BICC1, PAX6-AS1, ADD3, UNC5A
